GO term: protein localization to secretory granule
Species: Homo sapiens
Database: Gene Ontology annotations
Description: A process in which a protein is transported to, or maintained in, a location within a secretory granule.
Identifier: GO:0033366
Synonyms: protein localisation in secretory granule; protein localization in secretory granule
Parent terms: is a protein localization to organelle
Child terms with annotated genes: protein localization to mast cell secretory granule (1); protein localization to T cell secretory granule (1)
Aspect: biological process
Evidence codes: IBA biological aspect of ancestor

Genes annotated directly (1):
- SCG3 (secretogranin III): involved in, IBA

Further genes annotated to more specific terms (1):
SRGN
